# peroxisome biogenesis disorder 2B

Organism: Drosophila melanogaster
Source: Alliance of Genome Resources disease annotations
Evidence codes: IEA electronic annotation

A peroxisomal biogenesis disorder that has material basis in homozygous mutation in the PEX5 gene on chromosome 12p13.3.

Associated genes (1):
- Pex5 (Peroxin 5): implicated via orthology, IEA based on PEX5 (Hsa)

Identifier: DOID:0080622
Synonyms: PBD2B
Parent terms: is a autosomal recessive disease; is a peroxisomal biogenesis disorder; is a adrenoleukodystrophy
